Organism: Mus musculus
Source: Gene Ontology annotations
Aspect: molecular function
Evidence codes: IDA direct assay; IEA electronic annotation; ISO sequence orthology; ISS sequence or structural similarity

Genes annotated directly (3):
- Fibcd1 (fibrinogen C domain containing 1): enables, ISS; IEA; ISO
- Chia1 (chitinase, acidic 1): enables, IDA PMID:11085997; IEA
- Chi3l1 (chitinase 3 like 1): enables, IEA; ISS; ISO

Genes annotated directly: enables, IEA (8):
- Ovgp1 (oviductal glycoprotein 1)
- Chid1 (chitinase domain containing 1)
- Chil4 (chitinase-like 4)
- Chil5 (chitinase-like 5)
- Chil3 (chitinase-like 3)
- Chit1 (chitinase 1)
- Chil6 (chitinase-like 6)
- Ctbs (chitobiase)

GO term: chitin binding
Binding to chitin, a linear polysaccharide consisting of beta-(1->4)-linked N-acetyl-D-glucosamine residues.
Identifier: GO:0008061
Parent terms: is a carbohydrate derivative binding
